Gene set: GOBP_NEGATIVE_REGULATION_OF_CELL_CYCLE_G1_S_PHASE_TRANSITION
Species: Homo sapiens
Database: MSigDB 2026.2.Hs, GO biological process
Description: negative regulation of cell cycle G1/S phase transition
Exact source: GO:1902807

Members (75):
- ACVR1 (activin A receptor type 1)
- APBB1 (amyloid beta precursor protein binding family B member 1)
- APC (APC regulator of Wnt signaling pathway)
- BRD7 (bromodomain containing 7)
- CACNB4 (calcium voltage-gated channel auxiliary subunit beta 4)
- CCL2 (C-C motif chemokine ligand 2)
- CCND1 (cyclin D1)
- CDC73 (cell division cycle 73)
- CDK2 (cyclin dependent kinase 2)
- CDK2AP2 (cyclin dependent kinase 2 associated protein 2)
- CDKN1A (cyclin dependent kinase inhibitor 1A)
- CDKN1B (cyclin dependent kinase inhibitor 1B)
- CDKN1C (cyclin dependent kinase inhibitor 1C)
- CDKN2B (cyclin dependent kinase inhibitor 2B)
- CDKN2D (cyclin dependent kinase inhibitor 2D)
- CRLF3 (cytokine receptor like factor 3)
- DACT1 (dishevelled binding antagonist of beta catenin 1)
- DCUN1D3 (defective in cullin neddylation 1 domain containing 3)
- DGKZ (diacylglycerol kinase zeta)
- DLG1 (discs large MAGUK scaffold protein 1)
- E2F7 (E2F transcription factor 7)
- FAM107A (family with sequence similarity 107 member A)
- FBXO31 (F-box protein 31)
- FHL1 (four and a half LIM domains 1)
- GFI1B (growth factor independent 1B transcriptional repressor)
- GPNMB (glycoprotein nmb)
- GPR15LG (G protein-coupled receptor 15 ligand)
- INHBA (inhibin subunit beta A)
- JADE1 (jade family PHD finger 1)
- KANK2 (KN motif and ankyrin repeat domains 2)
- KLF4 (KLF transcription factor 4)
- MIR10A (microRNA 10a)
- MIR133A1 (microRNA 133a-1)
- MIR133B (microRNA 133b)
- MIR137 (microRNA 137)
- MIR15A (microRNA 15a)
- MIR15B (microRNA 15b)
- MIR16-1 (microRNA 16-1)
- MIR193A (microRNA 193a)
- MIR26A1 (microRNA 26a-1)
- MIR29A (microRNA 29a)
- MIR29B1 (microRNA 29b-1)
- MIR29C (microRNA 29c)
- MIR30C2 (microRNA 30c-2)
- MIR362 (microRNA 362)
- MIR451A (microRNA 451a)
- MIR503 (microRNA 503)
- MIR638 (microRNA 638)
- MIR873 (microRNA 873)
- MIR892B (microRNA 892b)
- MUC1 (mucin 1, cell surface associated)
- MYO16 (myosin XVI)
- PKD2 (polycystin 2, transient receptor potential cation channel)
- PLK3 (polo like kinase 3)
- PRKDC (protein kinase, DNA-activated, catalytic subunit)
- PRMT2 (protein arginine methyltransferase 2)
- PTEN (phosphatase and tensin homolog)
- RB1 (RB transcriptional corepressor 1)
- RBL1 (RB transcriptional corepressor like 1)
- RBL2 (RB transcriptional corepressor like 2)
- RFWD3 (ring finger and WD repeat domain 3)
- RPA2 (replication protein A2)
- RPS27L (ribosomal protein S27 like)
- SDE2 (spliceosome associated SDE2)
- SLFN11 (schlafen family member 11)
- SOX2 (SRY-box transcription factor 2)
- SUSD2 (sushi domain containing 2)
- TFDP3 (transcription factor Dp family member 3)
- TMSB4X (thymosin beta 4 X-linked)
- TP53 (tumor protein p53)
- TRIAP1 (TP53 regulated inhibitor of apoptosis 1)
- WAC (WW domain containing adaptor with coiled-coil)
- WEE1 (WEE1 G2 checkpoint kinase)
- ZC3H12D (zinc finger CCCH-type containing 12D)
- ZNF655 (zinc finger protein 655)
